Relations of Homo sapiens CCNJ in curated interaction databases, through Pathway Commons

CCNJ interacts with BCL11B (BioGRID) [PMID 33961781]; CDK2 (IntAct/BioGRID) [PMID 23455922, 33961781]; ELAVL1 (BioGRID) [PMID 19322201]; GORASP1 (IntAct/BioGRID) [PMID 28514442, 33961781]; NOBOX (BioGRID) [PMID 33961781]; POTEF (IntAct/BioGRID) [PMID 28514442, 33961781]; SPECC1L (IntAct/BioGRID) [PMID 28514442].